carnitine transmembrane transporter activity
Bos taurus, Gene Ontology annotations

Enables the transfer of carnitine across a membrane. Carnitine is a compound that participates in the transfer of acyl groups across the inner mitochondrial membrane.

Identifier: GO:0015226
Synonyms: vitamin Bt transporter activity
Parent terms: is a quaternary ammonium group transmembrane transporter activity; is a modified amino acid transmembrane transporter activity
Child terms with annotated genes: (R)-carnitine transmembrane transporter activity (1)
Aspect: molecular function
Evidence codes: IEA electronic annotation; ISS sequence or structural similarity

Genes annotated directly (3):
- SLC16A9 (solute carrier family 16 member 9): enables, IEA
- SLC22A16 (solute carrier family 22 member 16): enables, ISS; IEA
- SLC22A4 (solute carrier family 22 member 4): enables, IEA

Further genes annotated to more specific terms (1):
- SLC22A1 (solute carrier family 22 member 1)
